Organism: Rattus norvegicus
Source: Rat Genome Database disease ontology annotations
Evidence codes: IDA direct assay; IEP expression pattern; IMP mutant phenotype; ISO sequence orthology

Genes annotated directly (13):
- Ifng (interferon gamma): IEP PMID:1572694
- Il2 (interleukin 2): ISO PMID:7929845 | disease progression, IEP PMID:7803357
- Cfb (complement factor B): IMP PMID:21216963 | treatment, ISO PMID:20806290
- Il10 (interleukin 10): ISO PMID:11359436; ISO PMID:15240742 | treatment, IDA PMID:21296818; ISO PMID:22629453
- C3 (complement C3): ISO PMID:16143328
- Cd40lg (CD40 ligand): treatment, ISO PMID:15972638
- Ace2 (angiotensin converting enzyme 2): treatment, ISO PMID:25228068
- Il4 (interleukin 4): disease progression, IEP PMID:7803357
- Ccr2 (C-C motif chemokine receptor 2): ISO PMID:12605265
- Tnfrsf1a (TNF receptor superfamily member 1A): ISO PMID:19635911
- Stat3 (signal transducer and activator of transcription 3): ISO PMID:18424728
- Ccl2 (C-C motif chemokine ligand 2): ISO PMID:12605265
- Icam1 (intercellular adhesion molecule 1): treatment, IMP PMID:7909311

Disease: Experimental Autoimmune Uveoretinitis
An experimental animal model use for the study of retinitis combined with uveitis.  It is commonly induced with interphotoreceptor retinoid-binding protein (IRBP) (relapsing EAU) or retinal S-Antigen (monophasic EAU).
Identifier: DOID:9006642
Synonyms: EAU
Parent terms: is a retinitis; is a Experimental Autoimmune Uveitis
